Transcription factor: ZNF124 (zinc finger protein 124)
Species: Homo sapiens
Database: ChEA3 tissue library, retina
Content: genes co-expressed with the factor in samples of this tissue

Co-expressed genes (300):
ZNF451, AFG2A, H4C3, GPLD1, ATAD2B, YAF2, GUSBP2, CDKAL1, PCDHA9, YIPF4, ZNF736, AC000367.1, USP37, BIRC6, H2BC8, MDM4, TUBA5P, TBC1D31, ZNF678, RP11-453N18.1, SHPRH, ANGEL2, CEP350, ZGRF1, MPHOSPH9,
PTPN20, ZNF141, SPATA1, H1-5, ARHGEF33, ZNF620, MTPAP, ZNF717, SDCCAG8, KLHL32, CENPC, TTN, ANKRD36C, MMS22L, ANKRD26, RP11-484L7.1, RP11-1023L17.1, RANBP17, RP11-176H8.1, REV3L, H3C12, RIMBP3C, ZNF268, ZNF595, ALG10B,
PCDHB11, ITPRIPL1, KIF27, HACE1, H2AC8, HDAC1P2, PCDHGA8, ZFAT, H4C5, RALGAPA1P1, CEP162, ST8SIA1, AF131215.1, HINT1P2, H2BC5, SUGT1, KIAA1586, ZNF107, H3C11, COX6CP10, WDR74, H2BC4, BDP1, TAS2R30, FAM151B,
MTCL3, FAM135B, ZDHHC21, H1-4, H2BC27P, AGBL3, H2BC3, GPATCH2, RC3H1, RP11-313J2.1, H2AC16, PSMG4, SPINK14, ERCC6L2, ANKS1B, ZBTB37, CCDC171, FBXL4, PMCHL2, GAPDHP46, EYS, CATSPERE, KRT18P6, HMBOX1, LRIG2,
ZNF660, TRAPPC12, DENND1B, H4C4, THADA, AC083862.6, TET2, ZNF462, LRRTM4, RP11-1264N5.1, H2AC18, ZRANB3, GUSBP9, H1-2, SLC60A2, SUCLA2P3, CEP97, AC159540.14, FNTA, ANKRD36, RP11-484L7.2, ANKRD36B, VPS54, SEC22A, RP11-157K17.5,
RP1-319M7.2, PRDM5, SCLT1, GPR22, TIGD1, ACTR3P3, CASP8AP2, UBE3D, PRH2, N4BP2, CC2D2B, POMK, GUSBP1, HYCC2, POU5F2, RADIL, NDUFAF6, ATM, DDX50P1, AFG1L, JARID2, PRORSD1P, RP11-113I24.1, ASAH2B, MBD5,
IBA57, STXBP5L, MTX3, PTPN2P1, MSANTD1, ZNF891, NRXN1, KANSL1L, CEP295, HNRNPDP2, ADGRV1, ZNF859P, MAP3K4, SLC8A1, PAPOLG, FER, ZNF273, LCOR, NECAP1P2, RAB3GAP2, AC010886.2, GPR21, SNX13, NUDT19P4, SLC25A16,
RP11-74E24.2, TAS2R64P, VDAC2P2, ZNF208, AC002429.5, ALG10, ZNF644, PRDM9, AL022397.1, CNTLN, AC104389.31, LRRC34, CSMD3, RP11-124L9.2, KLLN, SUPT3H, SPAG16, FLVCR1, ZNF638, HADHAP1, H2AC6, COX5BP1, RP5-1021I20.4, PCDHA5, MSH2,
WDR89, CSPP1, OXNAD1, TEX15, PRR4, ZPBP2, PCDHA10, UBXN2A, DCP2, HAUS1P3, RP11-33B1.1, RNGTT, H3C1, PCCA, RP11-10G15.4, EHMT1, GGNBP1, RP11-497H16.7, C10orf105, LCORL, TBC1D7, RP11-308D16.2, USP34, SYNE2, PAPOLB,
LIN28A, GPRIN3, TAF13P2, AGO3, PLLP, AL365202.1, RIF1, SERPINA10, XKR6, RAB39A, PUS7L, MTHFD2L, COP1, PSAPL1, CHST5, NPAT, ACTG1P18, CFL1P1, AKAP19, MAPKAPK5, STK31, RP11-467D10.2, METTL6, OR2L8, RPS6KL1,
SLC38A9, CCDC138, POU2F1, ADGRD1, RANBP2, RP1-28C20.1, RP11-162G10.1, CCDC66, ZNF99, ESYT3, TAS2R18P, KCNB2, CXCR6, RP11-491H9.4, HNRNPA1P29, GVQW1, HLA-Z, COLEC11, ASH1L, RP11-680E19.1, DNM1P47, PCDHAC1, TAF1B, FNBP1P1, QSER1,
PTPN4, TAS2R13, RP11-617J18.1, UNC80, XRN1, ZNF669, QTMAN, DCHS2, TBL1XR1, VWC2L, DNAH14, ZNF292, GSG1, AKT3, RP11-124L9.1, H3C2, AC092835.2, RP11-306K13.1, FANCL, ZNF90P1, ESR2, DCLRE1C, ADCY2, RGS22, PCDHGB8P
